Organism: Homo sapiens
Source: Enrichr library Virus-Host PPI P-HIPSTer 2020
Set type: human proteins that interact, or are predicted to interact, with a virus or viral protein
Resource: http://phipster.org/

Genes (199):
KLHL24, ZBTB25, PKM, ZBTB8B, KLHL33, NEDD8, KLHL12, ZBTB5, ZBTB49, KLHL1, KBTBD4, YWHAB, KLHL11, UBC, SRC, SKP1, SLX4, CD8A, HIC1, BTBD8, KEAP1, KLHDC8A, ATM, KLHL32, BTBD16,
ZBTB14, BTBD2, ZBTB48, KLHL31, HSPA4, B2M, RHOBTB2, KCTD8, FN1, KLHL14, ZBTB17, KCTD4, TAP2, ZBTB42, ZBTB7C, KLHDC1, ZBTB22, ZBTB16, RHOBTB1, KLHL15, KLHL6, NACC1, KLHL35, KCNRG, KLHL23,
ZBTB6, DTX3, KLHL25, KLHL29, KLHL7, SUMO1, KLHL40, SUMO2, BTBD3, KLHL30, BCL6B, ZBTB33, KBTBD3, HLA-DMA, SANBR, HSP90AB1, KCTD10, ZBTB20, VHL, FBXO42, KCTD13, PSMD1, KLHL22, KLHDC8B, GRB2,
HCFC1, MKLN1, ABTB3, KLHL21, KLHL5, KLHL2, KLHDC10, VHLL, ARHGEF4, ZBTB26, HSPA8, ZBTB1, KBTBD11, EGFR, BTBD17, ZBTB39, KCNC1, HIC2, KBTBD13, KLHL26, YWHAG, SFN, LGALS3BP, PFAS, IVNS1ABP,
KLHL13, CCIN, ZBTB9, ISG15, BTBD9, VARS1, KLHL17, MEGF8, SPOPL, KBTBD8, DIAPH1, BTBD6, KLHL4, RABEPK, KLHDC2, HSPA5, STAT1, ZBTB34, BTBD19, ZBTB41, KCTD9, SQSTM1, YWHAH, ZBTB43, KLHL27,
RAD23B, UBD, KLHL38, ZBTB35, ZBTB21, SPOP, GAN, KLHL18, SMAD3, STAT3, ZBTB8A, EZR, KCTD21, KLHL9, ZBTB37, TARS1, ZBTB7A, KLHL42, PATZ1, ZBTB18, YWHAE, BAG3, KLHL3, KBTBD7, ZBTB4,
ZBTB24, BCL6, ZBTB2, ZBTB44, BACH1, KBTBD2, BACH2, ZBTB38, KBTBD12, ZBTB40, RCBTB2, ZBTB3, ITGA4, CTNNB1, HCFC2, GMCL2, RHOBTB3, APP, KLHL36, VCAM1, ZBTB47, KLHL20, BTBD7, GMCL1, KLHDC3,
HDAC1, RCBTB1, EP300, KLHL10, SRPK2, KLHL8, BTBD1, KBTBD6, YWHAQ, KLHDC4, KLHL41, BRCA1, ZBTB11, ATRNL1, YWHAZ, MYNN, ABTB1, ENC1, ZBTB45, MSN, ZBTB46, LZTR1, BTBD18, KLHL34

Gene list: Vaccinia virus kelch-like protein (gene: A55R)
